Set: M1 Macrophage Undefined Human
Species: Homo sapiens
Database: Enrichr library CellMarker 2024
Set type: marker genes of a cell type
Resource: http://bio-bigdata.hrbmu.edu.cn/CellMarker/

Genes (10):
- IRF5 (interferon regulatory factor 5)
- FCGR1A (Fc gamma receptor Ia)
- ROS1 (ROS proto-oncogene 1, receptor tyrosine kinase)
- STAT1 (signal transducer and activator of transcription 1)
- CLEC7A (C-type lectin domain containing 7A)
- FCGR3A (Fc gamma receptor IIIa)
- FCGR2A (Fc gamma receptor IIa)
- IL6 (interleukin 6)
- CD86 (CD86 molecule)
- CD80 (CD80 molecule)
